Relations of Homo sapiens SMN2 in curated interaction databases, through Pathway Commons (part 1 of 2)

SMN2 interacts with A1BG (IntAct/BioGRID) [PMID 21900206]; A2M (IntAct/BioGRID) [PMID 21900206, 32814053]; AAGAB (IntAct) [PMID 28877994]; AAK1 (IntAct) [PMID 28877994]; AASDHPPT (IntAct) [PMID 28877994]; ABCA10 (HPRD) [PMID 10734235]; ABHD17C (IntAct) [PMID 32814053]; ABLIM1 (IntAct) [PMID 28877994]; ACAA1 (IntAct) [PMID 28877994]; ACAT1 (IntAct) [PMID 28877994]; ACLY (IntAct) [PMID 28877994]; ACRBP (BioGRID) [PMID 33961781]; ACTB (IntAct/BioGRID) [PMID 19928837, 21900206]; ACTC1 (IntAct) [PMID 28877994]; ACTG1 (IntAct) [PMID 28877994]; ACTL6B (IntAct/BioGRID) [PMID 21900206]; ACTL8 (IntAct) [PMID 28877994]; ACTN1 (IntAct) [PMID 28877994]; ACTN4 (IntAct) [PMID 28877994]; ACTR1A (IntAct) [PMID 28877994]; ACTR1B (BioGRID) [PMID 23221635]; ACTR2 (IntAct) [PMID 28877994]; ACTR3 (IntAct) [PMID 28877994]; ADA (IntAct) [PMID 28877994]; ADAMTS10 (IntAct/BioGRID) [PMID 21900206].
SMN2 interacts with ADD1 (IntAct) [PMID 28877994]; ADD3 (IntAct) [PMID 28877994]; ADRM1 (IntAct) [PMID 28877994]; AGAP1 (IntAct/BioGRID) [PMID 21900206]; AGO2 (IntAct) [PMID 28877994]; AHCY (IntAct) [PMID 28877994]; AHNAK (IntAct) [PMID 28877994]; AHSA1 (IntAct) [PMID 28877994]; AIMP1 (IntAct) [PMID 28877994]; AIMP2 (IntAct) [PMID 28877994]; AKAP9 (BioGRID) [PMID 23221635]; ALDOA (IntAct) [PMID 28877994]; ALPG (IntAct) [PMID 28877994]; ALPI (IntAct) [PMID 28877994]; ANXA2 (IntAct/BioGRID) [PMID 28877994, 30165668]; ANXA7 (IntAct) [PMID 28877994]; AP1B1 (IntAct) [PMID 28877994]; AP1G1 (IntAct) [PMID 28877994]; AP1M1 (IntAct) [PMID 28877994]; AP1M2 (IntAct) [PMID 28877994]; AP2A1 (IntAct) [PMID 28877994]; AP2A2 (IntAct) [PMID 28877994]; AP2B1 (IntAct) [PMID 28877994]; AP2M1 (IntAct) [PMID 28877994]; APEX1 (BioGRID) [PMID 28986522].
SMN2 interacts with APIP (IntAct) [PMID 32814053]; APLP1 (IntAct/BioGRID) [PMID 21900206]; APOBEC3F (IntAct) [PMID 28877994]; APOE (IntAct) [PMID 28877994]; ARFGAP1 (IntAct/BioGRID) [PMID 21900206, 28877994]; ARHGAP9 (IntAct/BioGRID) [PMID 32203420]; ARPC1A (IntAct) [PMID 28877994]; ARPC1B (IntAct) [PMID 28877994]; ARPC2 (IntAct) [PMID 28877994]; ASB9 (IntAct) [PMID 32814053]; ASH2L (IntAct) [PMID 28877994]; ATF1 (BioGRID) [PMID 29884807, 35271311]; ATL1 (IntAct) [PMID 32814053]; ATP1A1 (IntAct) [PMID 28877994]; ATP1B3 (IntAct) [PMID 28877994]; ATP5F1B (IntAct/BioGRID) [PMID 21900206]; ATP6AP1 (IntAct) [PMID 28877994]; ATP6V0A1 (IntAct) [PMID 28877994]; ATP6V0D1 (IntAct) [PMID 28877994]; ATP6V1A (IntAct/BioGRID) [PMID 21900206, 28877994]; ATP6V1C1 (IntAct) [PMID 28877994]; ATXN2L (IntAct) [PMID 28877994]; AURKA (IntAct) [PMID 28877994]; BAD (IntAct/BioGRID) [PMID 31980649]; BAG5 (IntAct) [PMID 28877994].
SMN2 interacts with BAG6 (IntAct/BioGRID/HPRD) [PMID 16169070, 21900206]; BAP1 (BioGRID) [PMID 35446349]; BASP1 (IntAct) [PMID 28877994]; BCL2 (BioGRID/HPRD) [PMID 9389483]; BIN1 (IntAct) [PMID 28877994]; BLOC1S6 (IntAct/BioGRID) [PMID 25416956, 32296183]; BMI1 (BioGRID) [PMID 24457600]; BMP2K (IntAct) [PMID 28877994]; BOD1L1 (IntAct) [PMID 28877994]; BRD4 (IntAct) [PMID 10369867]; BRD7 (BioGRID) [PMID 30940648]; BST2 (IntAct) [PMID 28877994]; BUB3 (IntAct) [PMID 28877994]; BYSL (IntAct/BioGRID) [PMID 25416956, 30886144, 32296183]; BZW1 (IntAct) [PMID 28877994]; C10orf88 (IntAct) [PMID 28877994]; C1QBP (IntAct) [PMID 28877994]; C1orf198 (IntAct) [PMID 28877994]; C1orf35 (IntAct) [PMID 28877994]; C9orf72 (BioGRID) [PMID 30165668]; CADM1 (IntAct) [PMID 28877994]; CALCOCO1 (IntAct) [PMID 28877994]; CALCOCO2 (IntAct) [PMID 28877994]; CALD1 (IntAct) [PMID 28877994]; CALR (IntAct) [PMID 28877994].
SMN2 interacts with CAMK2D (IntAct) [PMID 29426014]; CAPRIN1 (IntAct) [PMID 28877994]; CAPZA1 (IntAct) [PMID 28877994]; CAPZA2 (IntAct) [PMID 28877994]; CARHSP1 (IntAct/BioGRID) [PMID 21900206]; CASK (IntAct) [PMID 28877994]; CCAR2 (IntAct) [PMID 28877994]; CCDC6 (BioGRID) [PMID 32062451]; CCDC90B (IntAct/BioGRID) [PMID 21900206]; CCNF (BioGRID) [PMID 36114006]; CCNY (IntAct) [PMID 28877994]; CCT3 (IntAct) [PMID 28877994]; CCT5 (IntAct) [PMID 28877994]; CCT6A (IntAct) [PMID 28877994]; CCT8 (IntAct) [PMID 28877994]; CD2AP (IntAct) [PMID 28877994]; CD40 (BioGRID) [PMID 33961781]; CD55 (IntAct) [PMID 28877994]; CDC5L (IntAct/BioGRID) [PMID 20467437]; CDCA3 (IntAct) [PMID 28877994]; CDH1 (IntAct) [PMID 28877994]; CEBPA (IntAct) [PMID 28877994]; CENPB (IntAct/BioGRID) [PMID 21900206]; CFL1 (IntAct) [PMID 28877994]; CFTR (IntAct) [PMID 36012204].
SMN2 interacts with CGN (IntAct) [PMID 28877994]; CHMP4B (IntAct/BioGRID) [PMID 28877994, 31586073]; CHMP4C (BioGRID) [PMID 31586073]; CHMP6 (IntAct) [PMID 32814053]; CHORDC1 (IntAct) [PMID 28877994]; CHTOP (IntAct/BioGRID) [PMID 25416956, 32296183]; CHUK (BioGRID) [PMID 28214532]; CIAO1 (IntAct) [PMID 28877994]; CIAPIN1 (IntAct) [PMID 28877994]; CKAP4 (IntAct) [PMID 28877994]; CKB (IntAct) [PMID 28877994]; CLDND1 (IntAct) [PMID 28877994]; CLINT1 (IntAct) [PMID 28877994]; CLNS1A (IntAct/BioGRID/HPRD) [PMID 11713266, 18984161, 28877994, 35271311]; CLTA (IntAct) [PMID 28877994]; CLTB (IntAct) [PMID 28877994]; CLTC (IntAct) [PMID 28877994]; CLU (IntAct) [PMID 28877994]; CMAS (IntAct) [PMID 28877994]; CNN2 (IntAct) [PMID 28877994]; CNN3 (IntAct) [PMID 28877994]; CNP (IntAct) [PMID 28877994]; CNTN4 (IntAct) [PMID 28877994]; COBL (IntAct) [PMID 28877994]; COBLL1 (IntAct) [PMID 28877994].
SMN2 interacts with COIL (IntAct/DIP/BioGRID/HPRD) [PMID 11641277, 12361597, 21070772, 21072240, 22939629, 34079125 and 1 more]; COL4A2 (IntAct/BioGRID) [PMID 21900206]; COL4A5 (IntAct/BioGRID) [PMID 21900206]; COMTD1 (BioGRID) [PMID 33961781]; COPA (BioGRID) [PMID 21300694, 23727837]; COPG1 (IntAct) [PMID 28877994]; COPS3 (IntAct) [PMID 28877994]; COPS4 (IntAct) [PMID 28877994]; COPS6 (IntAct/BioGRID/HPRD) [PMID 16169070, 21900206]; CORO1B (IntAct) [PMID 28877994]; CORO1C (IntAct) [PMID 28877994]; CPNE1 (IntAct) [PMID 28877994]; CPNE6 (IntAct/BioGRID) [PMID 21900206]; CPSF3 (IntAct) [PMID 28877994]; CPSF6 (BioGRID) [PMID 35271311]; CRACD (IntAct) [PMID 28877994]; CRELD2 (IntAct) [PMID 21900206]; CRIP2 (IntAct/BioGRID) [PMID 21900206]; CRKL (IntAct) [PMID 28877994]; CSAD (IntAct/BioGRID) [PMID 21900206]; CSNK1A1 (IntAct) [PMID 28877994]; CSNK1D (IntAct) [PMID 28877994]; CSNK1G3 (IntAct) [PMID 28877994]; CSNK2A1 (IntAct) [PMID 28877994]; CTBP1 (IntAct) [PMID 31041561].
SMN2 interacts with CTBP2 (BioGRID) [PMID 30585266]; CTNNA1 (IntAct) [PMID 28877994]; CTNNB1 (IntAct) [PMID 28877994]; CTNND1 (IntAct) [PMID 28877994]; CTTN (IntAct) [PMID 28877994]; CUL3 (BioGRID) [PMID 21145461, 35563538]; CXADR (IntAct) [PMID 28877994]; CXXC1 (IntAct) [PMID 28877994]; DAB2 (IntAct) [PMID 28877994]; DAZ3 (IntAct) [PMID 32814053]; DBN1 (IntAct) [PMID 28877994]; DCAF7 (IntAct) [PMID 28877994]; DCP1A (IntAct) [PMID 28877994]; DCP1B (IntAct) [PMID 28877994]; DCUN1D3 (IntAct) [PMID 28877994]; DDAH2 (IntAct/BioGRID) [PMID 21900206]; DDRGK1 (BioGRID) [PMID 32807901]; DDX1 (IntAct) [PMID 28877994]; DDX17 (IntAct/BioGRID) [PMID 19928837, 28877994]; DDX20 (IntAct/DIP/BioGRID/HPRD) [PMID 10601333, 10942426, 11713266, 11714716, 11914277, 12065586 and 14 more]; DDX21 (IntAct) [PMID 28877994]; DDX3X (IntAct) [PMID 28877994]; DDX41 (IntAct) [PMID 28877994]; DDX42 (IntAct) [PMID 28877994]; DDX5 (IntAct/BioGRID) [PMID 19928837, 28877994].
SMN2 interacts with DDX6 (IntAct) [PMID 28877994]; DENND1A (IntAct) [PMID 28877994]; DHCR7 (IntAct) [PMID 28877994]; DHFR2 (BioGRID) [PMID 34079125]; DHPS (IntAct) [PMID 28877994]; DHX15 (IntAct) [PMID 28877994]; DHX9 (BioGRID/HPRD) [PMID 11149922]; DICER1 (IntAct/BioGRID) [PMID 23752268, 28877994]; DLD (IntAct/BioGRID) [PMID 29128334]; DLG1 (IntAct) [PMID 28877994]; DLST (IntAct) [PMID 28877994]; DMPK (IntAct/BioGRID) [PMID 21900206]; DNAJA1 (IntAct) [PMID 28877994]; DNAJA2 (IntAct) [PMID 28877994]; DNAJA3 (IntAct) [PMID 28877994]; DNAJB1 (IntAct) [PMID 28877994]; DNAJB11 (IntAct) [PMID 28877994]; DNAJB12 (IntAct) [PMID 28877994]; DNAJB2 (IntAct) [PMID 28877994]; DNM2 (IntAct) [PMID 32814053]; DNMBP (IntAct) [PMID 28877994]; DOCK7 (IntAct/BioGRID) [PMID 21900206]; DOT1L (BioGRID) [PMID 35850772]; DPP4 (IntAct) [PMID 28877994]; DRG1 (IntAct) [PMID 28877994].
SMN2 interacts with DSG2 (IntAct) [PMID 28877994]; DSP (IntAct) [PMID 28877994]; DUS2 (IntAct/BioGRID) [PMID 21900206]; DYNC1I1 (IntAct/BioGRID) [PMID 21900206]; ECT2 (BioGRID) [PMID 31586073]; EDC3 (IntAct) [PMID 28877994]; EDC4 (IntAct) [PMID 28877994]; EEF1A1 (IntAct/BioGRID) [PMID 21900206, 28877994]; EEF1A2 (BioGRID) [PMID 30165668]; EEF1D (IntAct) [PMID 28877994]; EEF1G (IntAct) [PMID 28877994]; EEF2 (IntAct) [PMID 28877994]; EGLN3 (BioGRID) [PMID 26972000]; EHD1 (IntAct) [PMID 28877994]; EHHADH (IntAct/BioGRID) [PMID 32296183]; EIF2S1 (IntAct) [PMID 28877994]; EIF3A (IntAct) [PMID 28877994]; EIF3B (IntAct) [PMID 28877994]; EIF3D (IntAct) [PMID 28877994]; EIF3G (IntAct/BioGRID) [PMID 21900206, 28877994]; EIF3H (IntAct) [PMID 28877994]; EIF3I (IntAct) [PMID 28877994]; EIF3J (IntAct) [PMID 28877994]; EIF3M (IntAct) [PMID 28877994]; EIF4A1 (IntAct) [PMID 28877994].
SMN2 interacts with EIF4A3 (IntAct) [PMID 28877994]; EIF4B (IntAct) [PMID 28877994]; EIF4ENIF1 (IntAct) [PMID 28877994]; ELAVL1 (IntAct) [PMID 28877994]; EMD (IntAct) [PMID 28877994]; EML4 (IntAct) [PMID 28877994]; EMP2 (IntAct) [PMID 28877994]; EPB41L1 (IntAct) [PMID 28877994]; EPB41L2 (IntAct) [PMID 28877994]; EPB41L5 (IntAct) [PMID 28877994]; EPCAM (IntAct) [PMID 28877994]; EPN1 (IntAct) [PMID 28877994]; EPN3 (IntAct) [PMID 28877994]; EPRS1 (IntAct) [PMID 28877994]; EPS15 (IntAct) [PMID 28877994]; EPS15L1 (IntAct) [PMID 28877994]; EPS8L2 (IntAct) [PMID 28877994]; EPSTI1 (IntAct) [PMID 28877994]; ERAL1 (IntAct) [PMID 28877994, 32814053]; ERH (IntAct/BioGRID) [PMID 19928837]; ERLIN1 (IntAct) [PMID 28877994]; ERLIN2 (IntAct) [PMID 28877994]; ERP44 (IntAct) [PMID 28877994]; ESR1 (IntAct/BioGRID) [PMID 31527615]; ESR2 (IntAct/BioGRID) [PMID 21182203, 29509190].
SMN2 interacts with EWSR1 (BioGRID) [PMID 19928837, 29884807]; EXOSC7 (IntAct) [PMID 28877994]; EXOSC8 (IntAct) [PMID 28877994]; EXT2 (IntAct/BioGRID) [PMID 21900206]; EZH2 (IntAct/BioGRID) [PMID 21900206]; EZR (IntAct) [PMID 28877994]; FAM120C (BioGRID) [PMID 29395067]; FAM20C (IntAct/BioGRID) [PMID 21900206]; FAM221A (IntAct) [PMID 28877994]; FAM9B (IntAct/BioGRID) [PMID 25416956, 32296183]; FARP1 (IntAct) [PMID 28877994]; FASN (IntAct) [PMID 28877994]; FBL (IntAct/BioGRID/HPRD) [PMID 8670859, 11509230, 19928837]; FBXO22 (IntAct) [PMID 28877994]; FBXW10 (HPRD) [PMID 12065586]; FBXW7 (BioGRID) [PMID 33658012]; FCHO2 (IntAct) [PMID 28877994]; FDFT1 (IntAct) [PMID 28877994]; FEZ2 (IntAct) [PMID 32814053]; FGB (IntAct/BioGRID) [PMID 21900206]; FH (IntAct) [PMID 28877994]; FLAD1 (IntAct/BioGRID) [PMID 21900206]; FLII (IntAct) [PMID 28877994]; FLNA (IntAct) [PMID 28877994]; FLOT1 (IntAct) [PMID 28877994].
SMN2 interacts with FLOT2 (IntAct) [PMID 28877994]; FMNL2 (IntAct) [PMID 28877994]; FMR1 (IntAct) [PMID 28877994]; FN3K (IntAct) [PMID 28877994]; FNDC11 (IntAct/BioGRID) [PMID 32296183]; FOLR1 (IntAct) [PMID 28877994]; FOXR1 (IntAct) [PMID 32814053]; FUBP1 (IntAct/BioGRID) [PMID 10734235, 19928837]; FUS (IntAct/BioGRID) [PMID 23681068, 28877994, 29884807, 35271311]; FXR1 (IntAct) [PMID 28877994]; FYN (IntAct) [PMID 32814053]; G3BP1 (IntAct) [PMID 28877994]; G3BP2 (IntAct) [PMID 28877994]; GAK (IntAct) [PMID 28877994]; GALNT6 (HPRD) [PMID 16189514]; GANAB (IntAct) [PMID 28877994]; GAPDH (IntAct/BioGRID) [PMID 21900206, 28877994]; GAR1 (IntAct/BioGRID/HPRD) [PMID 11509230, 12244096]; GDAP1 (IntAct) [PMID 32814053]; GDF9 (IntAct/BioGRID/HPRD) [PMID 16169070, 21900206]; GDI2 (IntAct) [PMID 28877994]; GEMIN2 (IntAct/DIP/BioGRID/HPRD) [PMID 9323129, 10942426, 11522829, 11713266, 11714716, 12065586 and 17 more]; GEMIN4 (IntAct/BioGRID/HPRD) [PMID 10942426, 11713266, 11714716, 12065586, 12668731, 19928837 and 7 more]; GEMIN5 (IntAct/BioGRID/HPRD) [PMID 11714716, 12065586, 23221635, 24923560, 26496610, 26908624 and 2 more]; GEMIN6 (IntAct/BioGRID/HPRD) [PMID 11748230, 12065586, 19928837, 24981860, 26186194, 28514442 and 2 more].
SMN2 interacts with GEMIN7 (IntAct/BioGRID/HPRD) [PMID 11748230, 12065586, 19928837, 24981860, 26496610, 33961781]; GEMIN8 (IntAct/BioGRID) [PMID 19928837, 23112048, 24981860, 26908624, 28514442, 28877994 and 2 more]; GGH (IntAct) [PMID 28877994]; GIGYF2 (BioGRID) [PMID 20696395]; GIPC1 (IntAct) [PMID 28877994]; GJA1 (IntAct) [PMID 28877994]; GLDC (IntAct) [PMID 28877994]; GLG1 (IntAct) [PMID 28877994]; GLRX3 (IntAct) [PMID 28877994]; GNA11 (IntAct) [PMID 28877994]; GNA13 (IntAct) [PMID 28877994]; GNAI2 (IntAct) [PMID 28877994]; GNAI3 (IntAct) [PMID 28877994]; GNAQ (IntAct) [PMID 28877994]; GNAS (IntAct) [PMID 28877994]; GNB1 (IntAct) [PMID 28877994]; GNB2 (IntAct) [PMID 28877994]; GNPDA1 (IntAct) [PMID 28877994]; GPC1 (IntAct) [PMID 28877994]; GPC3 (IntAct) [PMID 28877994]; GPRC5A (IntAct) [PMID 28877994]; GPRC5C (IntAct) [PMID 28877994]; GSK3B (IntAct/BioGRID) [PMID 17353931]; GSN (IntAct) [PMID 28877994]; GTF2I (IntAct) [PMID 28877994].
SMN2 interacts with GULP1 (IntAct) [PMID 28877994]; H1-2 (IntAct) [PMID 28877994]; H1-5 (IntAct) [PMID 28877994]; H2AC20 (BioGRID) [PMID 19928837]; H2AC4 (IntAct) [PMID 19928837]; H2AC8 (IntAct) [PMID 19928837]; H3-4 (BioGRID) [PMID 21172665]; H4C1 (BioGRID) [PMID 19928837, 30804502]; H4C11 (BioGRID) [PMID 19928837, 30804502]; H4C12 (BioGRID) [PMID 19928837, 30804502]; H4C13 (BioGRID) [PMID 19928837, 30804502]; H4C14 (BioGRID) [PMID 19928837, 30804502]; H4C15 (BioGRID) [PMID 19928837, 30804502]; H4C16 (BioGRID) [PMID 19928837, 30804502]; H4C2 (BioGRID) [PMID 19928837, 30804502]; H4C3 (BioGRID) [PMID 19928837, 30804502]; H4C4 (BioGRID) [PMID 19928837, 30804502]; H4C5 (BioGRID) [PMID 19928837, 30804502]; H4C6 (BioGRID) [PMID 19928837, 30804502]; H4C8 (BioGRID) [PMID 19928837, 30804502]; H4C9 (BioGRID) [PMID 19928837, 30804502]; HABP4 (IntAct) [PMID 19523114]; HADHA (IntAct) [PMID 28877994]; HADHB (IntAct/BioGRID) [PMID 21900206, 28877994]; HAX1 (BioGRID) [PMID 32877691].
SMN2 interacts with HBP1 (BioGRID) [PMID 29911972]; HCFC1 (IntAct) [PMID 28877994]; HDAC1 (IntAct/BioGRID) [PMID 26949739]; HDAC11 (IntAct/BioGRID) [PMID 23752268]; HDAC2 (BioGRID) [PMID 14749338]; HDLBP (IntAct/BioGRID) [PMID 28877994, 36244648]; HELZ (IntAct) [PMID 28877994]; HIP1 (IntAct) [PMID 28877994]; HLA-A (IntAct) [PMID 28877994]; HMGXB3 (IntAct/BioGRID) [PMID 21900206]; HNRNPA0 (IntAct) [PMID 28877994]; HNRNPA1 (IntAct/BioGRID) [PMID 19928837, 28877994]; HNRNPA2B1 (IntAct/BioGRID) [PMID 19928837, 28877994]; HNRNPA3 (IntAct) [PMID 28877994]; HNRNPAB (IntAct) [PMID 28877994]; HNRNPC (IntAct) [PMID 28877994]; HNRNPD (IntAct) [PMID 28877994]; HNRNPDL (IntAct) [PMID 28877994]; HNRNPF (IntAct) [PMID 28877994, 32938453]; HNRNPH1 (IntAct/BioGRID) [PMID 19928837]; HNRNPH2 (IntAct) [PMID 32938453]; HNRNPH3 (IntAct/BioGRID) [PMID 19928837, 28877994]; HNRNPK (IntAct) [PMID 28877994]; HNRNPL (IntAct) [PMID 28877994]; HNRNPLL (IntAct) [PMID 32814053].
SMN2 interacts with HNRNPM (IntAct) [PMID 28877994]; HNRNPR (IntAct/BioGRID/HPRD) [PMID 11574476, 11773003, 19928837]; HNRNPU (IntAct/HPRD) [PMID 8670859]; HNRNPUL1 (IntAct/BioGRID) [PMID 22365833, 25416956]; HOXC4 (IntAct) [PMID 32814053]; HSD17B4 (IntAct) [PMID 28877994]; HSDL2 (IntAct) [PMID 28877994]; HSP90AA1 (IntAct) [PMID 28877994]; HSP90AB1 (IntAct) [PMID 28877994]; HSP90B1 (IntAct) [PMID 28877994]; HSPA1A (IntAct) [PMID 28877994]; HSPA1B (IntAct) [PMID 28877994]; HSPA5 (IntAct) [PMID 28877994]; HSPA8 (IntAct) [PMID 28877994]; HSPA9 (IntAct) [PMID 28877994]; HSPB1 (BioGRID) [PMID 17916631]; HSPBP1 (IntAct) [PMID 28877994]; HSPD1 (IntAct) [PMID 28877994]; HSPH1 (IntAct) [PMID 28877994]; HTRA2 (IntAct) [PMID 32814053]; HTT (IntAct) [PMID 32814053]; HYCC1 (IntAct) [PMID 28877994]; IARS1 (IntAct) [PMID 28877994]; IDH1 (IntAct) [PMID 28877994]; IGF2BP1 (IntAct) [PMID 28877994].
SMN2 interacts with IGF2BP2 (IntAct) [PMID 28877994]; IGF2BP3 (IntAct) [PMID 28877994]; IGHM (IntAct/BioGRID) [PMID 21900206]; IKBKB (BioGRID) [PMID 28214532]; IKBKG (BioGRID) [PMID 28214532]; ILF2 (IntAct) [PMID 28877994]; ILF3 (HPRD) [PMID 11438536]; IMMT (IntAct/BioGRID) [PMID 21900206]; INPP5A (IntAct) [PMID 28877994]; INPP5K (IntAct/BioGRID) [PMID 21900206]; IQCB1 (IntAct/BioGRID) [PMID 21565611]; IQGAP1 (IntAct) [PMID 28877994]; IQSEC1 (IntAct) [PMID 32814053]; IQUB (IntAct/BioGRID) [PMID 32296183, 32814053]; ITCH (BioGRID) [PMID 26908624, 34628513]; ITM2B (IntAct) [PMID 28877994]; JADE1 (IntAct/BioGRID) [PMID 21900206]; JUP (IntAct) [PMID 28877994]; KCTD3 (IntAct) [PMID 28877994]; KDM1A (IntAct/BioGRID) [PMID 23455924]; KHDRBS1 (IntAct) [PMID 28877994]; KHSRP (IntAct) [PMID 28877994]; KIF14 (BioGRID) [PMID 31586073]; KIF23 (BioGRID) [PMID 31586073]; KIF5A (IntAct/BioGRID) [PMID 21900206].
SMN2 interacts with KIF5B (IntAct) [PMID 28877994]; KIN (IntAct) [PMID 28877994]; KLF16 (IntAct/BioGRID) [PMID 35140242]; KLHL5 (IntAct/BioGRID) [PMID 21900206]; KMT2B (IntAct/BioGRID) [PMID 21900206]; KPNA1 (IntAct) [PMID 28877994]; KPNA3 (IntAct) [PMID 28877994]; KPNB1 (IntAct/DIP/BioGRID/HPRD) [PMID 12095920, 15494309, 21072240, 28877994]; KRTAP13-3 (IntAct) [PMID 32814053]; KRTAP19-1 (IntAct) [PMID 32814053]; KRTAP19-5 (IntAct) [PMID 32814053]; KRTAP19-6 (IntAct/BioGRID) [PMID 32296183]; KRTAP19-7 (IntAct/BioGRID) [PMID 32296183, 32814053]; KRTAP21-2 (IntAct/BioGRID) [PMID 32296183]; KRTAP6-1 (IntAct/BioGRID) [PMID 32296183]; KRTAP6-2 (IntAct/BioGRID) [PMID 32296183]; KRTAP8-1 (IntAct) [PMID 32814053]; LACTB (IntAct) [PMID 28877994]; LAD1 (IntAct) [PMID 28877994]; LARP1 (IntAct) [PMID 28877994]; LASP1 (IntAct) [PMID 28877994]; LDHA (IntAct) [PMID 28877994]; LDHB (IntAct) [PMID 28877994]; LENG8 (IntAct/BioGRID) [PMID 16189514]; LGALS1 (BioGRID/HPRD) [PMID 11522829].
SMN2 interacts with LGALS3 (HPRD) [PMID 11522829]; LGALS8 (IntAct) [PMID 28877994]; LIMA1 (IntAct) [PMID 28877994]; LIMCH1 (IntAct) [PMID 28877994]; LMNA (IntAct) [PMID 28877994]; LMNB1 (IntAct) [PMID 28877994]; LMO7 (IntAct) [PMID 28877994]; LRIF1 (IntAct/BioGRID/HPRD) [PMID 16169070, 21900206]; LRPAP1 (IntAct) [PMID 28877994]; LRPPRC (IntAct) [PMID 28877994]; LRRC59 (IntAct) [PMID 28877994]; LRRK2 (IntAct) [PMID 31046837]; LSM1 (BioGRID/HPRD) [PMID 10851237, 29395067]; LSM10 (BioGRID/HPRD) [PMID 12975319, 16087681, 19928837]; LSM11 (IntAct/BioGRID/HPRD) [PMID 12975319, 16087681, 19928837, 28877994, 35271311]; LSM14A (IntAct) [PMID 28877994]; LSM2 (BioGRID/HPRD) [PMID 10851237, 29395067]; LSM3 (HPRD) [PMID 10851237]; LSM4 (BioGRID/HPRD) [PMID 10851237, 29395067]; LSM5 (HPRD) [PMID 10851237]; LSM6 (BioGRID/HPRD) [PMID 10851237]; LSM7 (BioGRID/HPRD) [PMID 10851237]; LUZP1 (IntAct) [PMID 28877994]; MAGED1 (IntAct/BioGRID) [PMID 32296183]; MALSU1 (IntAct) [PMID 28877994].